GO term: 2-hydroxy-ATP hydrolase activity
Species: Canis lupus familiaris
Database: Gene Ontology annotations
Description: Catalysis of the reaction: 2-hydroxy-ATP + H2O = 2-hydroxy-AMP + H+ + diphosphate.
Identifier: GO:0106377
Parent terms: is a nucleoside triphosphate diphosphatase activity
Aspect: molecular function
Evidence codes: IEA electronic annotation; ISS sequence or structural similarity

Genes annotated directly (1):
- NUDT1 (nudix hydrolase 1): enables, ISS; IEA
